Organism: Rattus norvegicus
Source: Gene Ontology annotations
Aspect: biological process
Evidence codes: ISO sequence orthology; ISS sequence or structural similarity

Genes annotated directly (3):
- Cntrob (centrobin, centriole duplication and spindle assembly protein): involved in, ISO
- Kif15 (kinesin family member 15): involved in, ISS
- Nek2 (NIMA-related kinase 2): involved in, ISO

Further genes annotated to more specific terms (5):
Nde1, Aurka, Kif11, Ndel1, Nup62

GO term: centrosome separation
The process in which duplicated centrosome components move away from each other. The centriole pair within each centrosome becomes part of a separate microtubule organizing center that nucleates a radial array of microtubules called an aster. The two asters move to opposite sides of the nucleus to form the two poles of the mitotic spindle.
Identifier: GO:0051299
Parent terms: is a cell cycle process; part of centrosome cycle
Child terms with annotated genes: mitotic centrosome separation (5)
